Set: Agranular insular area, dorsal part
Species: Mus musculus
Database: Enrichr library Allen Brain Atlas
Set type: genes expressed above or below the brain average in a brain structure
Resource: http://www.brain-map.org/

Up-regulated or higher (301):
Aasdhppt Abtb1 Aco1 Actn4 Actr2 Acvr1b Adad1 Adam10 Adamts9 Adcy6 Adgrl2 Aga Ager Aggf1 Alg6 Ankra2 Ankrd34a Ap3s1 Apom Arhgap19 Arhgap25 Arl5a Arl5c Asah1 Asb7
Asxl3 Atoh8 Atxn7l3b B4galt6 Bcas2 Bcat2 Bmp1 Bmp8a Bnip3 Bok C10ORF90 C11ORF57 C1ORF185 C4ORF26 C5ORF52 Cacna1b Calcrl Cask Ccdc116 Ccdc25 Ccdc59 Ccin Cdh10 Cdyl2 Chac1
Chic2 Chmp1a Ciao2a Cnnm3 Cnot1 Cnot7 Col19a1 Col9a2 Cox19 Ctdp1 Ctnnd2 Cwc25 Cwh43 Cyba Ahrr D130043K22Rik Dab2ip Dact2 Dbx2 Dedd Dhx34 Diablo Disc1 Dkk2 Dnaaf5
Dnajb8 Dnmbp Dock3 Dolpp1 Dpy19l1 Dsg2 Dstn Dusp3 Dut Dynlt4 Dyrk1a Eefsec Egr4 Ehbp1 Eipr1 Ep300 Ephb6 Epn2 Etnk2 Evi2b Exoc8 Exosc2 Fam110c Fam120c Fam171a2
Fat3 Fbf1 Fbxl2 Fbxo42 Fcer2a Fgfr1op2 Fgl1 Fjx1 Fli1 Fubp3 Gadd45b Gadl1 Galnt11 Gask1a Gbp5 Gcc1 Gfra2 Gins1 Gipc1 Gjb4 Gng2 Golga4 Grm3 Grpr Gtf2h3
H13 Hacd2 Hace1 Hdhd5 Hes5 Hgs Hint2 Hnrnpf Hspa1l Htr2a Igdcc3 Il11ra1 Il17a Ino80 Irf5 Kat2a Kcna6 Kctd11 Kel Kiss1 Klk5 Klk9 Krt20 Lamb3 Leng9
Lgals12 Lins1 Lipt1 LOC102723545 Lrrc57 Lrriq1 Mep1a Hgf Mettl3 Mfsd11 Mmadhc Mnx1 Mon1b Mras Mrpl27 MS4A6A Msln Mst1 Mtx2 Muc15 Myl4 Naa16 Nagk Ndst1 Ndst2
Nectin3 Negr1 Nt5c Nudcd3 Nvl Or6f1 OR7C1 Otud6a Oxsm P2rx7 Pacs1 Pak5 Pakap Paox Pcdhb4 Pclo Pcna Pcsk9 Pdia3 Pdia5 Pex5 Pik3r1 Pik3r5 Pir Pkdrej
Pld4 Plk4 Plod2 Pnrc1 Pnrc2 Polr2k Pou2f2 Ppfia3 Ppm1g Ppm1k Ppp1r35 Ppp1r3c Prkci Prr14 Ptbp1 Ptf1a Ptpn1 Ptrh1 Rab12 Rab9 Rag1 Ralbp1 Rbm11 Rbm18 Rbm26
Rdh12 Rhag Riox2 Rnf130 Rock1 Rsph4a Rufy4 Samd4b Sart1 Sbno1 Scn11a Sdk1 Secisbp2l Sel1l Sema4f Sh3bp5l Sh3gl3 Sidt1 Siglecg Six1 Slc35f2 Slitrk5 Smyd3 Snx18 Sox18
Spaca1 Spaca3 Srr St14 St6gal2 Sumo1 Susd5 Synpo2l Tbrg1 Tcf3 Tex10 Tfec Thra Tmeff1 Tmem120b Tmem14a Tmem175 Tmem64 Tnnc1 Trak2 Trib2 Trim26 Trp53inp1 Trpv2 Txndc2
Tyrobp Ube2e1 Ubxn6 Ucp1 Urgcp Usp10 Utp25 Vapa Vkorc1l1 Vps52 Vps8 Wdr4 Wdr74 Wnt11 Wwc1 Xrcc6 Yy1 Zbtb2 Zdhhc9 Zfp507 Zfp647 Zfp697 Zfp830 Zfr Zmynd15
ZNF595

Down-regulated or lower (300):
Abat, Adamts1, Adap2, Adgrf4, Adipor2, Ahcyl2, Amigo2, Amy2b, Apeh, Arhgap12, Arhgef10, Arhgef40, Asb17, Aspa, Atad5, Atp11c, Atp13a4, Atp5pf, B3galt5, Bcan, Bpifc, C16ORF54, C16ORF62, C18ORF8, C1ql2,
C2ORF61, Ca2, Cachd1, Cat, Ccdc137, Ccdc61, Ccnd3, Cd63, Cd69, Cdk5, Cept1, Ces4a, Cfl2, Chchd1, Chd7, Chrm5, Clic6, Cmtm5, Col4a5, Copb2, Coq7, Cp, Creb3l1, Crebl2, Crebzf,
Cryab, Cryba4, Crygn, Csrp1, Ctrc, Cyp26b1, Daam2, Ddx55, Dis3, Dlec1, Dlk1, Dmp1, Dnajb7, Dnpep, Dock6, Dpysl3, Dpysl5, Ece2, Eci1, Eif1b, Elf2, Ell3, Elof1, Eml3, Endod1,
Entrep1, Fancc, Fgfr1, Fgfr2, Fnta, Fzd8, G6pdx, Gab1, Gabra2, Gabrg1, Gast, Gatm, Rgs16, Gfap, Ghr, Ghrh, Gjb6, Gjc3, Gkap1, Glis3, Glp1r, Gltp, Glul, Gpc5, Gpha2,
Gpr22, Grb10, Grid2ip, Gsn, Hacd4, Hcrtr1, Higd1a, Hmga1, Hmgcs2, Hnrnph3, Hormad1, Hoxc9, Id1, Igf2, Igsf10, Il17rb, Il1r1, Il7r, Immp2l, Iqsec1, Isca2, Itga2, Itgb1bp1, Itih3, Jpt2,
Junb, Kcnj16, Klf2, Klf7, Klk6, Krt81, Lamtor2, Lax1, Ldlr, Lgals2, Lgi4, Llgl1, Lmx1b, Lrig1, Lrrc34, Lrrc3c, Ltbp3, Lvrn, Lyrm1, Maged2, Magel2, Map2k6, Mapk15, Marco, Mcm8,
Mex3c, Mgp, Mier1, Mki67, Mkrn3, Mmel1, Mmp15, Mmp7, Mobp, Mog, Mogat1, Msx1, Mag, Mthfd1, Mtm1, Mtrr, Mustn1, Mxra8, Myl9, Nacc2, Ndrg1, Ndufc1, Ndufs8, Nek1, Nrf1,
Nipal4, Nol7, Nr1h3, Nrbp1, Odf1, Or4n5, Orc3, Osbpl7, Osbpl9, Otop3, P2rx5, P2rx6, Pacs2, Padi2, Pank2, Pard6g, Parp16, Pdcl3, Pde6c, Phf20, Phldb2, Pigh, Pigt, Pkd2l1, Pla2g7,
Pld5, Plekhg2, Plekhh1, Pno1, Ppfia1, Ppp1r27, Prdx1, Mbp, Prkra, Prr18, Prr5l, Prss42, Ptch1, Ptgds, Pmp22, Rasgrp3, Rc3h1, Rcan3, Rchy1, Rec8, Rassf4, Rpgr, Rpusd4, S100a16, Scn7a,
Selenop, Sema4g, Sema5b, SERPINB1, Serpind1, Serpinf1, Sgcg, Shd, Slc10a4, Slc17a6, Slc18a2, Slc25a34, Slc25a39, Slc29a1, Slc29a4, Slc38a4, Slc4a2, Slc4a9, Smc1a, Sncg, Sntb1, Snx22, Sp1, Spag8, Sparc,
Spink8, Spopl, Stard9, Steap2, Suox, Suv39h2, Tacr3, Taok2, TAS2R16, TAS2R60, Tbc1d16, Tbkbp1, Tektl1, Tespa1, Tex11, Thsd4, Tmem106c, Tmem239, Tmprss11f, Tmprss12, Tpcn2, Trim28, Trim56, Tspan2, Tspan6,
Tspan8, Ttk, Ttyh2, Tube1, Tulp4, Txnrd1, Tymp, Unc5b, Upf2, Upk3b, Usp40, UTP14C, Vgll1, Vsig10, Vwce, Vwf, Wbp2nl, Wdr31, Wnt2b, Zcchc12, Zfp423, Zfp521, ZNF502, ZNF566, ZNF726
